Organism: Sus scrofa
Source: Gene Ontology annotations
Aspect: molecular function
Evidence codes: IEA electronic annotation

Genes annotated directly (1):
- WNT5A (Wnt family member 5A): enables, IEA

GO term: receptor tyrosine kinase-like orphan receptor binding
Binding to a receptor tyrosine kinase-like orphan receptor (Ror).
Identifier: GO:0005115
Parent terms: is a signaling receptor binding
